# ZNF776 (zinc finger protein 776)

Organism: Homo sapiens
Source: ChEA3 tissue library, innate immunity
Content: genes co-expressed with the factor in samples of this tissue

Co-expressed genes (300):
SOSTDC1 TYW1 UTP14C ZNF594 ZNF197 ZNF780B ZNF460 RP11-767N6.2 AC003006.7 ANKFN1 SNX32 RNF43 ZBTB35 NEXMIF NME9 ZNF221 RP11-677M14.6 RP11-834C11.7 SHLD2P2 OR11H13P NUP58 PKN2 SRMP2 RP11-1060J15.3 HMGB1P7
HMGB1P16 RP11-142L1.3 OR11H12 RPS3AP41 CCDC187 FAM90A18 FAM90A19 FAM90A9 FAM90A16 PCGF7P OR2AO1P EEF1DP6 MROH2B RP11-1084A12.1 CTD-2643K12.1 ZNF418 RP11-50E11.2 NMD3P1 RP11-480N24.4 RP11-236P24.1 CH17-60O17.7 RPL36AP13 RPS6P7 PCDH9 XBP1P1
NFX1 RP11-175P19.2 RP11-73E6.2 RP11-151H2.3 RP11-383F6.1 OTP DNAAF10 RPS6P16 MBD3L3 DBIL5P2 RPL32P26 ZRSR2P1 H3C6 MIGA1 ZNF644 IGKV1-9 RP11-432M8.18 TOGARAM1 RP11-766H1.1 RP5-1009N12.1 ST13P5 RPS26P56 ZNF134 FTLP15 DAO
SCAPER POLR2B DACH2 RP11-29H23.5 TEX12 UCP3 GON4L TULP1 GRM3 OBSCN-AS1 GIGYF2 CBR4 OR2A7 VPS13D LYG2 ZNF264 CCNT2 MTND5P5 ABLIM1 TRAV29DV5 RPS11P6 RP11-472B18.1 KCNJ12 FRS2 PHF20L1
SUDS3 FGD1 MYO18B MATN1 REV1 RBM12B SRSF5 ZNF658 TEKT2 RBM27 ZNF518A FTO CFAP65 ESAM USP33 ZNF24 ZSCAN21 RP11-347J14.4 ZNF559 PIGFP2 SF3B1 ZNF415 RP11-64D22.1 ZNF587B XRCC6P2
SENP6 RPSAP18 GCC2 BBX FUBP1 KANSL1 STRIP1 EHMT1 ANAPC4 ZNF251 ZNF253 SON TREML2 MTF2 UFL1 SYPL2 IGSF1 ASTN1 HP1BP3 RP11-95J11.1 ARL13B GFRAL ARID4B SCAF8 PRORSD1P
ART3 BBS4 RP13-585F24.1 CEP164P1 FAM50B ARHGAP42 PPP1R14D RP11-253E3.1 DIO2 RBM41 BDP1 SMIM22 ZNF790 PUM1 UBE3A ZNF263 LATS1 ERCC6L2 CTD-2542C24.2 GPR63 DPPA3 TEX11 ZNF91 CPLANE1 AGAP10P
YY1 SCN1A CALHM5 OR11A1 TMEM231 DND1P1 SLMAP TNRC6A TUT4 RP11-464D20.2 RALGPS2 BANK1 FRYL C5orf24 FBXW7 KMT2A PRPF40B GDPD4 GOLGB1 ZNF624 ZNF559-ZNF177 HERPUD2 SREBF2 ASH1L SRSF8
ELAPOR2 EIF3EP2 ZNF772 PABPC1P11 CTRL SACK1C IGHV3-30 GTPBP8 TNRC6B DDX6 EMBP1 FOXK1 RHBDD1 MOV10L1 VPS41 THAP12P9 ATF7IP LZTFL1 SRSF10 MTA3 RPL17P33 DPH7 GPHN VEZF1 ZNF280C
ZRANB1 FBXO21 SLC23A3 WDR19 CNOT6 SPPL2B AMN1 DDX17 KIAA1143 ATP6V1G1P7 FAM90A24 KAT6A PPP1R12A USP34 ANGEL2 ZNF441 POU6F2 RBMX ZNF286B ZNF621 HELZ ZMYM2 ZMYM4 CHD2 BPTF
OSBPL7 VEZT CFAP300 AKAP9 PRR23C TASOR FAM161A UBR5 SEMA3D DYRK1A MRPS31P5 RPSAP49 ANKRD17 PHC3 NEK1 LRRC34 USP9Y TSACC METTL6 TP53BP1 THUMPD1 MYT1 RP11-209M4.1 CEP295 LRBA
VWC2 MAN1A2 UBXN7 KLC2 ZNF148 ZNF451 STRBP KIDINS220 MBLAC1 SRSF12 TAOK1 PPP4R3B PALMD SYCE2 DHX36 DMTF1 CHD6 KDM3B HMG20A AGO3 NF1 CHD8 TBL1XR1 ZNF385D GPX7
